# KD

Organism: Homo sapiens
Source: Harmonizome dataset DepMap CRISPR Gene Dependency
Set type: cell line
Association: gene-cell line associations by sensitivity of cell line to gene knockdown
Measurement: relative cell proliferation

Atypical Teratoid/Rhabdoid Tumor cell line (Cancer Dependency Map)

Genes (1486):
KLHDC2, PBX3, RAI2, TCF21, SUCNR1, ZNF232, HMGXB4, PTPRD, COL12A1, ADAMTS2, ARAF, FLNB, NAV3, ULBP1, FLT3LG, BTNL8, CAMK2A, PCLO, RBM3, PRMT2, ABCC2, SLC67A1, TNFRSF14, SFRP5, FAM162B,
SLC25A34, ENOSF1, TTC7B, RHBDD2, GADD45B, TERT, DMBT1, TLX1, CARD6, DEDD2, RNF222, ARGFX, KCTD12, PNCK, MGME1, CBR4, NHS, HECA, TRIM32, DNAJB2, NDUFS4, CMTM3, WNT5A, HHATL, SCUBE2,
PHLDA1, CAMK2G, CIMIP1, PTPN21, CNNM3, MUC6, DCUN1D5, C21orf58, USP43, COQ9, PDGFRB, MEAK7, FGF9, CENPV, TFDP3, UBL7, FITM1, FANCG, PLEKHG7, LYPD1, GNRH2, MEIS1, CDK16, GATD1, MAN1A2,
INA, GARRE1, CREB3L3, IRF9, TMEM161B, LHCGR, SLC49A3, SPIN1, HNRNPUL1, UCHL3, ADGRG1, S100P, ZMYM3, SLC12A4, COBL, CSHL1, C6orf136, SNX21, SHISAL2A, ALKBH5, LRRC74A, NCBP3, HABP4, CLPTM1, SOX14,
ZMYM5, CIMIP5, TENT5A, SLC27A4, ANGPT1, SERP2, ZFYVE16, CDKN2B, TXN2, ABHD16A, RAI1, PALLD, L3HYPDH, IDH3B, CRHR2, GABRB2, TMOD1, OR9Q1, DUOXA2, NLRP2, SPINK8, TSN, CELF2, TMPPE, CTH,
LYRM7, FGF11, ANGPTL8, ALKAL2, PTGER2, PCYOX1, SMTN, B3GNT6, ZC3H7A, SNX22, FTO, PMP22, GPAT4, IFT22, FOXJ2, CELF5, WDR38, SLC9A5, IPO4, SLC26A6, MKNK1, ZDHHC2, NPY, DHTKD1, C1orf216,
FOXL2, TCEAL1, CEP89, ZNF324B, TXNL1, DNAJB9, GALNT15, SPSB3, LRP11, FXYD1, FILIP1, GCH1, IER5L, ATOSB, MYO19, CHODL, CAPS, GABRR2, HCN1, PMM1, HTRA4, MAP3K7CL, TESK2, GPRIN2, ZNF185,
RIPPLY2, EHD3, NMB, GGCT, MLXIPL, TLCD3B, NEUROG3, PIDD1, CTRC, NUTM2G, ZDHHC16, SPATA31G1, HIBADH, IL15RA, MGRN1, FASTKD4, CCNL2, LCT, H1-1, NUDT5, PENK, TMPRSS7, SURF1, H2AZ2, LRRN4,
MRFAP1L1, TMEM89, SSR1, ANKS1B, CAPN1, SNX7, SNAI3, EEF1E1, TRIOBP, SERPINC1, STBD1, MTHFR, IGFBP7, CDC42BPB, SERTAD4, MPV17, DSTYK, KIAA0513, HTR1B, RAG1, KLF6, DYNLT1, WDR6, POPDC3, SPATA19,
AGXT, JADE3, KCNG4, LRRC73, KLK10, MORC3, ABHD14A, PAQR3, MSRB3, UBQLN2, KIFC2, RHBDL1, MCAT, CRYGN, PPP1R18, DLX6, PIGX, DPP7, SLC2A11, CMTM4, S100A6, AAMDC, TCF25, OTX1, GPR31,
KLHL2, ZBED3, GNG4, MTARC2, GSTA4, GDF6, ADAM12, PMFBP1, CHST2, PRR19, MUC12, SUCO, CATSPERD, OFD1, COA8, MARCHF3, PGBD2, RUBCN, GAPVD1, ANXA5, CD200R1, ZSCAN29, ATOH7, LHFPL6, SHISA3,
ERI3, SNCA, ADGRG7, SOX15, ALKBH4, NSD1, RBM34, MAP2K3, NKX6-3, NUDT12, L1CAM, PDCD1, AKAP10, RABEP2, DPY19L1, KDM5B, CAPNS1, PEMT, MRS2, HMCES, ADPRH, SIX3, ATPSCKMT, PODXL2, SEMA4C,
TRMT61B, EGR4, IFI35, SETX, C2CD4C, GIGYF1, POMT2, SNX33, EHMT1, BCL9L, DMRTA1, KLHL34, FLNA, H3C10, DENND5B, PLIN3, STMND1, TAF4B, AMFR, RAB34, KCNA1, UNC5CL, LCN6, MPP1, ATRAID,
MRGPRG, MYPOP, CDHR1, FOXO4, AEBP1, BTN1A1, PRDM6, ZNF672, G6PC3, RNASEH1, PLPP5, MECR, GJA1, HCN3, TMEM126A, RAB29, ESRRA, MTERF4, ASB6, FAF1, DHDH, NEURL1, KHDC3L, CHST10, GZMM,
UPRT, XXYLT1, APOA5, PALM, LSM1, ARL13B, ESPNL, CDCA7L, GLDN, STT3B, POFUT3, TRIM55, TNKS, ICMT, SLC14A1, DNAAF2, SCAMP5, TPSAB1, ARMCX2, HPX, H4C1, NKD2, SH2D2A, CCDC61, SERHL2,
GLT8D1, PI4K2A, MBD2, SCUBE3, ZDHHC12, EIF4EBP1, SLC19A1, NEU1, SLC2A5, CCDC88B, TST, GFPT2, H4C16, C9orf40, SPATA13, PAX2, COPS9, CNPY4, CCDC89, HCRT, IRF5, MGAT5, PGAM5, SLC4A1AP, MPND,
HECTD3, ZYG11A, GUCD1, MCCD1, TUBB1, CCDC14, NDUFAF6, ZC3HAV1, TRADD, CLTB, GSC2, TMEM91, DNASE1L1, YWHAB, MACROH2A1, GORASP2, IGFBP4, DPPA5, PRICKLE4, CHP1, NPY2R, TAOK2, FAM89A, WNT5B, PFKFB4,
CD164, ATG4D, DIAPH3, RBMS2, TLN2, FBXO33, TMEM70, MFRP, EIF4ENIF1, CDH15, RCE1, MANSC1, UBE2A, MTRFR, PPARGC1B, P4HB, APOC1, CYP2A13, H3C7, PLEKHG4, KLHL42, PCSK4, GABRA2, QTRT1, RTN4RL1,
EEA1, GSTO1, HMBS, CSTF2, ZNF550, TNIP3, NAP1L2, ZNF292, NABP2, GPR148, IGSF3, MYO5B, TMEM266, PTCH2, UGT1A4, TMEM140, SPEG, IZUMO2, GPANK1, SMURF1, EPHA8, ESYT3, C19orf44, ATP6V1B1, GAS2L2,
ZNF587B, THRA, PCDH19, NRP1, PHKG1, SOWAHB, GPR84, ANXA2R, KCNQ3, SLMAP, LARGE2, WIZ, AHRR, TM2D2, GLYCTK, FAM174A, SLC50A1, LIN7C, LASP1, CDS1, CCDC191, FNDC4, GFRA3, UQCC6, GRAMD2A,
DEK, WDR44, KCNC2, PLAAT4, LCAT, NECTIN4, DNASE1, PSME4, RSBN1L, HSD17B11, LINGO2, PUS1, HPSE, BAD, ZNF445, CDADC1, ANO5, SLX4IP, DUSP13B, MYSM1, PTOV1, FAM124B, PRRC2C, NIPSNAP3A, RNF11,
KRT10, ADAM8, GAS1, CTIF, SMIM24, CLDN15, POM121L2, FCRL3, SIRT5, INSRR, SPAG4, CADM1, UQCC2, PSME2, CLUL1, SLC17A9, BIK, PRKAB2, SUPT7L, ZFR, RAMP1, GLI4, SKIDA1, WRAP53, C2orf69,
NSUN5, PAGR1, CSTL1, BAG2, FKBP7, CYS1, CBS, CTDSPL2, NEK8, ATF7IP, EID2, ATL3, TBX2, ELOVL4, DMAC1, TOR3A, PARP1, ZC3H12C, STRC, PIANP, RABL2B, OAF, CACNB2, RDH5, IGF2R,
RAX, CENPB, TRAK2, ZNF785, SORBS3, THTPA, CYBRD1, SPRY2, ALKAL1, P2RY1, ATOH1, PRKCE, REC8, ZNF581, SLIT1, GDF7, WBP4, CCDC97, CISH, ANKRD33B, C2CD4D, ZDHHC23, IGFBP3, TFCP2L1, GLO1,
SLC27A5, PIK3R2, LAMB2, IQSEC2, CNTNAP3B, SMIM1, FANCF, SFTPD, TENT4A, SV2A, UQCC1, N4BP2L1, AUNIP, SHBG, FANCA, STOML2, ITM2B, RMDN1, VKORC1L1, ZFAND5, C1QTNF5, ABHD15, SFTPB, CC2D1B, EPB42,
YTHDC2, WDR41, MYO18A, HSPB9, COX7A1, SORCS1, ATG14, PNOC, S100A1, RPUSD3, KRTAP4-8, HPS1, HOXC4, WDR13, MMRN2, LYPLA1, RTN4IP1, H3C2, OPN4, PTRH1, TLX3, BAG1, SMAD6, WASHC2C, TM2D3,
NAGLU, TGFBRAP1, ALKBH3, ACOT8, ELN, POLDIP3, FNDC10, POLM, CDC14B, ZDHHC22, SLC25A22, POLL, NAA16, PLPBP, BRI3BP, GTPBP3, BFAR, SNX12, PNKD, HBEGF, PIGL, DNALI1, FXYD5, MMP19, LYST,
CHAC1, CIMIP2B, TRIT1, MS4A15, HMG20B, ZKSCAN4, MAGIX, PACS1, MZF1, CXCL13, IGSF21, RBP1, DPCD, ERN2, GHSR, HMHB1, DCUN1D2, ZNF132, GIPC3, NUDT19, FBH1, EEF1AKMT4, LRFN3, IFIT2, PPM1E,
SLC25A24, RASL12, RGN, KDM4B, PLEKHG1, TMEM81, HOXB13, COMMD6, DTNBP1, RIPPLY3, AP5Z1, PUM3, TRMT2A, HERC6, RTN4RL2, SLC26A1, ITPR2, DQX1, AGFG2, PPM1H, KIAA1614, BZW1, APH1B, DNAAF5, EXT1,
RMND1, HNRNPAB, PRUNE2, PIGO, UFSP1, CHL1, MYL5, OIT3, CD83, TMEM63A, ABHD1, COQ3, TTC16, SMIM17, KLHL17, MFSD1, B3GNT4, CACNA1S, CTBS, NBR1, ARHGAP4, OR2B6, TCFL5, KRTAP8-1, KIAA0586,
MAP1B, OSBPL7, OR9G1, PRXL2C, VCPKMT, CCDC88C, CRLF1, ELOA, SAMD14, ASL, SRI, ATP6V1G2, ANKRD10, C10orf90, TAPT1, TPD52L3, ACHE, LAMB1, CD1D, CSRNP1, FAH, SNX4, CLUH, GOLGA1, NME3,
BRIP1, R3HDM1, TCEA1, LTN1, RPS6KA5, TRIM23, TSPAN4, AIF1, SFXN4, SLC30A9, NDUFA3, PPM1G, P2RY14, SRD5A3, SMARCD1, ANP32E, TRAM1, LRRC10B, CES1, AGRN, LDHD, RHBDL2, PHYKPL, MIB1, SCO2,
CCDC190, TRIM50, TGM5, CHRM4, ASIC4, C11orf68, TSLIG3C, CTSH, STX10, MXRA7, CSN2, CHURC1, ERG28, PPP1R3G, MPZL1, CTSE, NAT8, ANKRD65, HGD, FLNC, KAT2A, GNB4, HMGA2, TCF7L1, H2BC17,
PBX2, BDH2, RHOBTB2, POLH, KCNK7, ITPRIPL2, PACS2, SLC25A53, PLEKHG6, FUCA2, RNF39, TRIM61, EN1, SLC43A2, FAAP100, C1orf105, PM20D2, FLOT1, COMTD1, SCAI, RHOU, COX15, PDE7A, ACSM1, ZKSCAN5,
SYT13, ENOX2, NFX1, HOXD13, HOATZ, SPG21, PNPO, LSMEM2, LIMK1, MAML1, MIXL1, SLC25A31, EFCAB12, RECQL5, BICRA, RNPEP, PROCA1, PTPRT, RBL2, RSPO4, CDCA3, LRWD1, WDR83OS, E2F4, NPR3,
THBS2, FEZ2, SLC22A8, GNG13, FAM162A, PDSS2, CERCAM, TSSK4, TRABD2A, CBLN3, GUCY2D, TMEM278, IGDCC4, FOSL2, GRID2, DDX43, TIMMDC1, RILPL1, MARCKS, UQCC3, PET117, IRS4, TSGA10, ENPP1, RSPO2,
GJD2, ATG12, POU4F2, TBC1D32, STAR, SGCE, DCHS2, APEH, WHRN, RABEPK, PDE6D, FAAP20, CA7, CCDC71, FGFR1, JAML, TBC1D12, CHAMP1, TSFM, TIMP1, RAPGEF6, GAMT, HNRNPR, CHD1L, YWHAG,
COMMD8, COLEC12, MSH3, TEAD4, RUFY2, SALL2, H2AC21, TBC1D23, SCGN, YWHAQ, CD300E, SOX9, FSCN3, SSR2, ADCY8, CDH11, TYMP, CRYGS, PHYHIP, ERICH5, ZFP1, ZNF875, GPR108, VNN2, CD247,
WFIKKN1, ME2, SLC71A2, ZCCHC12, C8orf82, EML2, MRPL13, SLC25A29, HES7, ATP13A2, GAREM2, TM9SF1, EIF4G3, PRPF40B, PAXIP1, DMRTC2, ZNF618, FBXO30, PRKAR2B, OR4C3, SLC37A2, ATRX, DENND4B, GRAMD2B, RNF123,
NSUN3, KLF13, HS3ST5, PPL, CEMIP, FAM221A, IDE, SYNPO2, HOXC10, ACBD3, ARHGEF2, LIG3, GALK1, NDUFV2, KCNA5, DUSP8, ZNF608, EED, PIN1, ATN1, CORO1A, GASK1B, CRELD1, MAIP1, UBR2,
SBK1, KIAA0319, NAA80, SLC7A3, NDUFB5, NDUFAF2, ZNRF2, CYP26A1, CSPP1, CLCN6, OS9, XRCC4, TPMT, PHGR1, SPATA24, PPM1D, AARD, SERINC4, TVP23A, GLA, GALNT16, MTERF3, SLC35A4, RASSF7, CALCB,
ZKSCAN7, PDSS1, PHETA1, IDH2, ANKRD16, KLHDC8A, ST3GAL2, EOGT, GATD3, STAT5A, SGPP1, SLC25A28, LGALS3BP, DUSP26, TMEM242, ATG4B, HNRNPA0, HAAO, PLPPR3, POLG2, TDRD3, ZNF692, ZNF506, PDP2, CEBPE,
NOA1, DCAF10, ARLN, AKIP1, RHBDF1, CLEC11A, ZNF446, NDUFB2, NDUFC1, ITGA9, DCBLD2, NME6, GRK3, MPPE1, USP15, RIT1, KRTAP22-1, PAQR6, PKDCC, PIGY, MEGF11, CSAG1, SLC35B2, C19orf73, SLC6A7,
RAP2C, DGAT2L6, C12orf57, TEK, WDR27, COX18, SLC34A1, XYLT2, GCHFR, ELMOD3, LAP3, IGFL2, SSX5, MRPL1, UBE2E3, LRP3, CPOX, SLC27A2, MFSD11, SSX1, FKBP1A, PGAM4, SNX31, SUMF2, CAPG,
SSX2IP, NFE2, OGA, APOC3, KRTAP29-1, ADM2, CSAD, ATXN7L1, SLC44A1, H4C6, PRRT2, IQCF5, KRT80, ATG101, FANCL, BAZ1B, POLG, TMEM200B, RHOB, MRNIP, FOXRED1, GGN, SPRY1, EMC6, ORMDL3,
C1orf74, MKS1, WBP2NL, DPH5, ZNF264, PKD2L1, CARS2, MAP4K4, MRM3, NRIP2, SCGB1D2, SCO1, CCS, HECTD1, ANKHD1, CCDC85B, VTN, MIPEP, PCDH10, ERP29, GP1BA, KRTAP3-2, SCNN1D, NR0B2, GPR35,
PRRG4, RTN2, CCDC137, PABIR3, ZNF747, SEPTIN11, KRT37, FZR1, SPATA31F1, MORN1, TADA1, GGA2, COX8C, ASAH2, CHTF18, INSIG1, IL34, SLIT2, ZFPL1, CAP2, NDUFB11, BCL7A, CTSF, EGFL7, LMF2,
SHKBP1, OLIG3, ALDH1L1, SIGLEC11, MYEF2, MYO6, PYURF, DDHD1, PBX4, SETD9, YJEFN3, PCDHAC2, SDHAF1, HYAL2, RPS27L, H4C9, PNPLA2, KIF26A, RHOT1, MAGEC3, CHST13, H2BC3, LSS, MEOX1, FAM149B1,
LYL1, SHD, DIPK2B, TPPP3, BLTP2, MCCC2, PAWR, CCDC71L, TMEM54, SLC18B1, ROPN1L, VAT1L, NFATC3, NCK2, FMC1, CISD3, SCFD2, UROS, FBXO11, DPY19L2, QPCT, TIPE2, FAM171A1, UBE2O, TMEM255A,
RASA1, NTF4, KIAA1143, CNTRL, FANCC, GALNT1, SNX6, EBPL, SLC25A46, TMC4, NUB1, MITD1, MYG1, BORCS8, FGF2, PCGF2, GSX2, RPE65, SH3D19, SIGLEC10, TYRO3, CNTNAP1, IL18BP, UBE4B, EHBP1L1,
MLH1, FAM181A, BICD2, DOCK7, CIMAP1B, MADCAM1, ACTR5, MND1, ZFP42, GATC, SAMD15, PLBD1, KRT73, COQ7, KRTAP10-5, ATP23, GLUD2, PFKL, TSLIG3B, DZIP1, ABCB6, BPNT2, PRSS33, NAA30, CXCL12,
OR51E1, PPP1R3E, VAT1, MYZAP, COMMD5, FUT1, TESK1, ERLEC1, USP3, NHLRC1, NOCT, PPIB, DNAJC24, IL17B, MID2, H3C4, NDUFA1, NPHP4, ZFYVE27, C2CD4A, POFUT1, LINGO3, SCAND1, SLCO4A1, DLX2,
PSMB10, DESI1, OLFML2A, DNM1, DCST1, MAST1, GSK3A, QDPR, TMEM238, ZFX, FAM185A, C22orf15, TMEM18, KEAP1, COMP, PHOSPHO1, PLEKHO2, CAMP, PPP1R14A, COL27A1, DUSP12, NPL, MTCL2, MGAM, TIMM17B,
DAXX, GDF11, DMAC2L, THAP6, PRSS12, AOC2, GPR18, NPBWR1, TRAPPC6B, RALGPS1, CXXC4, PPIF, ABHD12B, MRPL48, RETREG2, ATP5IF1, KRT33A, SCYL3, H2BC18, ST7L, KIF2C, CLSTN1, ALOXE3, TOMM5, CEP131,
FRMD4A, FRZB, JPH4, LGALS9C, NR2E1, ZFAND1, PRAP1, TIGD2, SOWAHD, LIPT1, PPOX, TMOD3, SIT1, SLC25A2, PCDHB14, BMF, PGRMC2, EFNA4, TIRAP, TACR1, LRATD1, GPHA2, ZNF169, SMARCC2, SACS,
ZSCAN2, NTAN1, EME1, PRAF2, HIGD2A, ZNF575, GNAI2, ZBTB37, H4C5, RNF138, PEX26, MYOF, EIF5A2, NAT2, JOSD1, EDA, ANKRD66, ZMYND15, ZNF229, CHMP4C, PCDHGB2, HS1BP3, ETNK2, GRIA3, NPM2,
TMED4, FMN2, CCR10, NME8, SNAI1, CREG2, SRRM2, PRODH2, PVRIG, SH3GL1, PRR7, ZNF273, NLRP5, NOX5, REM2, ACY3, SOX4, TRMU, STH, UQCR10, H2AJ, YPEL1, KDELR1, CASP6, TAF5L,
SCAMP4, COX11, MEX3B, OSR1, BCOR, ZNF621, TSPYL2, PLAC9, LBP, EXT2, ABHD17C, BTG3, COQ5, CLCA4, KRT36, SNTB2, SHISA7, CCDC136, XRRA1, CMTM5, HSPA14, SLC25A10, NDUFA5, KIR2DL4, NAT14,
ELAC1, TMEM223, ACADVL, TBATA, GLG1, KCNH2, IFRD2, NFKBIA, IBA57, IMMP1L, MVB12A, RXRB, RNF150, RETREG3, KRT32, PEX39, SDC2, CD109, LRRC4B, PACSIN3, KCNG1, GGT7, IFITM1, ACTL9, SLC31A1,
DSCC1, TMEM69, SOX3, C4orf33, AKAP13, NAT9, BTBD1, C11orf87, VPS8, CGAS, MMAB

Link: https://depmap.org/portal/cell_line/ACH-001099
